# Shu complex

Organism: Mus musculus
Source: Gene Ontology annotations
Aspect: cellular component
Evidence codes: IBA biological aspect of ancestor; IEA electronic annotation; ISO sequence orthology; ISS sequence or structural similarity

A protein complex involved in error-free DNA post-replication repair (PRR). In Saccharomyces cerevisiae the complex contains Csm2p, Psy3p, Shu1p, and Shu2p.

Genes annotated directly (3):
- Spidr (scaffolding protein involved in DNA repair): part of, ISS; IEA; ISO
- Zswim7 (zinc finger SWIM-type containing 7): part of, IBA; IEA; ISO
- Swsap1 (SWIM type zinc finger 7 associated protein 1): part of, IBA; ISO

Identifier: GO:0097196
Parent terms: is a protein-containing complex
